Organism: Homo sapiens
Source: Harmonizome dataset GO Biological Process Annotations 2015
Set type: biological process

Genes (72):
ABL1, ADRB1, AKAP6, BCL2, BMP10, BMP4, BNIP2, BOC, BTG1, CAMK1, CAV3, CD53, CDC42, CDH15, CDH2, CDON, CTNNA1, CTNNA2, CTNNB1, CXCL12, CXCL9, CYP26B1, EDN1, EFNB2, EHD1,
EHD2, FLT3LG, GDF15, GREM1, HIF1AN, HOPX, IGFBP3, ILK, MAML1, MAMSTR, MAP2K6, MAPK11, MAPK12, MAPK14, MEF2A, MEF2C, MESP1, MORF4L2, MTOR, MYF5, MYF6, MYLK3, MYOCD, MYOD1, MYOG,
NEK5, NEO1, NRG1, NTN3, PIAS1, PLCB1, PROX1, RBM4, RBPJ, SCGB3A1, SETD3, SHH, SHOX2, SMYD1, SPAG9, TBX1, TCF3, TGFB1, THRA, TNFSF14, TSHZ3, WNT3A

Gene set: positive regulation of muscle cell differentiation
Any process that activates or increases the frequency, rate or extent of muscle cell differentiation. (Gene Ontology, GO_0051149)
Link: http://amigo.geneontology.org/amigo/term/GO:0051149
